Structure: adult olfactory receptor neuron Or22
Species: Drosophila melanogaster
Database: Alliance of Genome Resources curated wild-type expression
Description: Bilateral olfactory receptor neuron (ORN) that expresses Or22a and Or22b (Benton et al., 2025). Its dendrite transduces signals from antennal basiconic sensillum ab3 and it responds to esters (Benton et al., 2025). Its axon innervates antennal lobe glomerulus DM2, bilaterally (Benton et al., 2025). It expresses sNPF (Carlsson et al., 2010). It develops from an Nba precursor (Benton et al., 2025). There are approximately 18 of these cells on each side in males and 28 in females (Benton et al., 2025).
Identifier: FBbt:00067025
Synonyms: adult ORN Or22; adult ORN Or22a; adult ORN Or22b; odorant receptor neuron DM2; odorant receptor neuron Or22a; odorant receptor neuron Or22b
Parent terms: is a sNPF neuron; is a antennal olfactory receptor neuron of basiconic sensillum; is a bilateral antennal lobe receptor neuron; is a adult neurosecretory neuron; is a adult peptidergic neuron

Genes expressed here (4):
- Or22a (Odorant receptor 22a): (adult stage, RNA in situ) PMID:19828808; (adult stage, RNA in situ) PMID:16139208; 6 more
- Or22b (Odorant receptor 22b): (adult stage, RNA in situ) PMID:16139208; (adult stage, in situ reporter) PMID:12628173; 2 more
- Or33c (Odorant receptor 33c): (adult stage, in situ reporter) PMID:17289577
- Orco (Odorant receptor co-receptor): (adult stage, in situ reporter) PMID:24623773; (adult stage, in situ reporter) PMID:17289577
